Gene list: HUP-T4
Species: Homo sapiens
Database: Harmonizome dataset COSMIC Cell Line Gene Mutation Profiles
Set type: cell line
Association: gene-cell line associations by mutation of gene in cell line
Measurement: gene mutation by data aggregation

Genes (395):
AAGAB, AAK1, ABCA1, ABCB1, ADAMTS15, ADAMTS20, ADGRA1, ADGRF3, AGTPBP1, AHDC1, AHNAK2, AKAP7, ALKBH8, ALPK3, AMPD1, ANKRD36, ANXA6, APBA3, APBB1, APOL1, APPBP2, ARFRP1, ARHGAP28, ARHGAP8, ARID3A,
ARSA, ASB16, ASIC3, ATAD2, ATM, ATP1A2, ATP7A, ATP7B, ATRX, ATXN3, BCL11A, BEND2, BIN1, BMPR2, BMS1, BOD1L1, BRPF3, BTAF1, BTBD7, BTN2A2, BTNL3, C5AR1, CACNA1S, CALHM2, CAPRIN2,
CAPS2, CATSPER3, CC2D2B, CCDC78, CCKAR, CCPG1, CCT2, CCT6B, CD248, CEACAM8, CEP170B, CERS1, CFHR2, CHD5, CHL1, CHST2, CLSTN1, CMYA5, CNRIP1, CNTNAP2, COBLL1, COL14A1, COL4A1, COL5A1, COL6A5,
COPS4, CPAP, CPB2, CPN1, CPSF1, CROCC, CSF1, CSGALNACT1, CTBP2, CTDSP2, CYP11A1, DBT, DCHS2, DDIT4L, DDR2, DDX49, DDX52, DDX6, DENND3, DGKG, DIXDC1, DLG5, DMBT1, DMGDH, DNAH17,
DNAH2, DNAH7, DNAH8, DOT1L, DST, DUSP18, DYRK4, EHD1, EHMT2, EIF3A, EMC9, EME2, EPB41L1, EPHB3, ERBB3, ERCC6, EXOC2, FAM131A, FAM149A, FAT1, FBN1, FCGBP, FCGR2B, FILIP1, FLOT1,
FOXN1, FRMPD1, FSTL4, FUT2, FZR1, GAA, GALNT9, GAS2L2, GDAP1L1, GIGYF2, GLG1, GNAI2, GNAT2, GOLGA6B, GPR132, GTF2H4, GUCA1B, GZMK, H1-2, HCAR1, HCLS1, HDAC7, HERC3, HLA-C, HMMR,
HPR, HRNR, HTT, HYDIN, IFNLR1, IL21, INPP5D, INSYN2B, INTS1, INTS11, IQCH, IQSEC1, ITGA5, ITPR2, JAML, KCNJ1, KDM3A, KIF21B, KLHL23, KMT2C, KMT2D, KRAS, KRT26, KRTAP10-9, KTN1,
LAG3, LAMA1, LAMA4, LCE3E, LMCD1, LMOD3, LPIN1, LRP6, LRRCC1, LRRIQ1, LRRIQ3, LRRK2, MAF, MAN2C1, MAP1A, MAP3K13, MAP3K6, MARF1, MCM2, MEGF8, METTL1, METTL17, MEX3D, MICAL1, MICAL3,
MRC2, MROH7, MSH6, MSLN, MUC12, MUC16, MUC4, MUC5AC, MUC5B, MVD, MXRA5, MYO16, MYO3B, MYO5B, MYO5C, NEIL1, NEK10, NEK7, NIBAN3, NIF3L1, NINL, NOS2, NPFFR1, NR2E3, NR6A1,
NSMCE2, NUAK2, NUMA1, NUP153, NUP42, OLFML2A, OR10X1, OR13C2, OR13J1, OR1D2, OR1G1, OR2T27, OR4A15, OR4D2, OR51B5, OR51B6, OR6S1, OR7G3, OSBPL6, PACSIN3, PAM, PATZ1, PCDH18, PCDH9, PCDHB10,
PCDHB11, PDE3A, PDZD2, PFAS, PGBD5, PHACTR1, PHF14, PICALM, PIGP, PKD1, PKD2L1, PLA2G4C, PLEKHG6, PLOD3, PNN, POM121C, POMZP3, PPP1R3C, PPP6R1, PRAG1, PRB3, PRDM10, PRKAR1B, PRMT2, PRODH,
PROKR2, PRR5-ARHGAP8, RAB3A, RAB3IP, RAET1L, RASGRP2, RBM10, RBM26, RDX, RECQL4, RFX4, RGS12, RHBDF1, RHOBTB1, RIMS2, RNASEH2B, RNASEL, RNF113A, RNF213, ROBO4, RORB, RPAP3, RRP9, RYR1, RYR2,
SCN8A, SCN9A, SCUBE1, SDR9C7, SERPINI1, SIGLEC10, SIGLEC12, SIGLEC7, SIX6, SLC22A13, SLC22A4, SLC25A15, SLC27A1, SLC28A1, SLC39A4, SLC4A11, SLC5A4, SLC7A5, SLC7A9, SLC9A2, SLURP1, SNCB, SNPH, SNRNP200, SNW1,
SORCS3, SPARCL1, SPATA31F1, SPHK1, SPICE1, STIL, SULF1, SYCP2, SYTL2, TAF8, TBC1D3, TBC1D7, TBC1D8, TG, THPO, TIAM1, TIAM2, TIMCC, TLR5, TMC4, TMEM200C, TMEM205, TMEM217, TMEM25, TMF1,
TNFRSF13B, TNS2, TOP2A, TOP2B, TP53, TRH, TRIM16L, TRIM63, TRIP4, TSPAN1, TTC7A, TTC7B, TTN, UACA, UBXN10, UCP3, UHRF1, UNC13B, UNC79, USP19, UXS1, WARS2, WDR19, WDR49, WSCD1,
XKR4, YLPM1, ZBTB16, ZBTB48, ZCCHC12, ZDBF2, ZFHX4, ZNF133, ZNF233, ZNF285, ZNF318, ZNF324B, ZNF425, ZNF439, ZNF461, ZNF554, ZNF585A, ZNF660, ZNF749, ZNF93
